Gene list: Dermatomyositis
Species: Homo sapiens
Database: Enrichr library Rare Diseases GeneRIF Gene Lists
Set type: genes associated with a disease
Resource: https://www.ncbi.nlm.nih.gov/gene/about-generif

Genes (209):
ABCC8 ACE ACTA1 ACTN3 ADAM17 ADIPOQ AGER ALOX5 ANG ANGPT1 ANGPTL2 ANKRD55 AOC3 ATP5IF1 BLK C1D C4A CCL11 CCL17 CCL19 CCL2 CCL21 CCL23 CCN1 CCN2
CCR4 CCR5 CCR7 CD163 CD274 CD28 CD44 CD59 CD83 CHD3 CHI3L1 CKLF CTSG CX3CL1 CXCL10 CXCL11 CXCL16 CXCL8 CXCL9 CXCR3 CXCR4 CXCR5 DEPTOR DMP1 DNASE1L3
ESR1 EXOSC10 FABP3 FAM167A FAS FCGR3A FLT3LG FOXP3 FSTL1 GARS1 GLIS3 GRN GZMB HARS1 HFE HGF HLA-A HLA-B HLA-C HLA-DPB1 HLA-DQA1 HLA-DQB1 HLA-DRB1 HLA-F HLA-G
HMGB1 HMOX1 HSP90AA1 HSPA4 HSPA5 HSPD1 ICAM1 IFIH1 IFNA1 IFNB1 IFNG IFNW1 IGHG1 IGHG2 IGKC IL10 IL12A IL15 IL17A IL1A IL1B IL1RAPL2 IL22 IL23A IL27
IL2RA IL33 IL33R IL4 IL6 IL9 INSR IRF5 ISG15 ITGA4 ITGB2 KIR3DL2 KLRB1 LGALS3 LILRB1 MAPK1 MAPK14 MAPK3 MBL2 MET MIF MIR10A MIR126 MIR146A MIR19A
MIR200C MIR206 MIR21 MIR29A MMP2 MMP7 MMP9 MORC3 MPO MSH2 MTOR MUC1 MX1 NFKB1 NFKBIA NFKBIL1 NGFR NLRP3 NT5C1A OPTN PADI4 PKM PLAAT4 PLCL1 PMS1
PRL PTGS1 PTGS2 PTPN22 PUF60 RELA RIGI RPLP0 RTN4 S100A4 S100A8 S100A9 SAE1 SFTPD SNRNP70 SNRPD3 SPP1 SQSTM1 SRP72 STAT4 STING1 SYNM TARDBP TARS1 TGM2
TLR2 TLR3 TLR4 TLR7 TLR9 TNC TNF TNFAIP3 TNFRSF11B TNFRSF12A TNFRSF1A TNFRSF4 TNFSF11 TNFSF12 TNFSF13B TNFSF14 TNFSF4 TNNI3 TNNT2 TP53 TPI1 TRAF6 TRIM21 TRIM28 TRIM33
TYK2 UBA2 UBD USP18 UTRN VCAM1 VDR VEGFA XCL1
